protein methyltransferase activity
Bos taurus, Gene Ontology annotations

Catalysis of the transfer of a methyl group (CH3-) to a protein.

Identifier: GO:0008276
Synonyms: protein methylase activity
Parent terms: is a methyltransferase activity; is a catalytic activity, acting on a protein
Child terms with annotated genes: methylated-DNA-[protein]-cysteine S-methyltransferase activity (1); diphthine synthase activity (1); protein-arginine N-methyltransferase activity (12); protein-lysine N-methyltransferase activity (54); protein-L-histidine N-tele-methyltransferase activity (2); protein-glutamine N-methyltransferase activity (3); histone methyltransferase activity (51); protein carboxyl O-methyltransferase activity (6); N-terminal protein N-methyltransferase activity (2); protein-cysteine methyltransferase activity (2); protein-L-histidine N-pros-methyltransferase activity (2); diphthine methyl ester synthase activity (1)
Aspect: molecular function
Evidence codes: IBA biological aspect of ancestor; IEA electronic annotation; ISS sequence or structural similarity

Genes annotated directly (3):
- NTMT1 (N-terminal Xaa-Pro-Lys N-methyltransferase 1): enables, IEA; ISS
- METTL21E (RIKEN cDNA 4832428D23-like): enables, IBA
- METTL21C (methyltransferase 21C, AARS1 lysine): enables, IBA

Genes annotated directly: enables, IEA (7):
CARM1 VCPKMT HEMK1 METTL22 NTMT2 TSLIG3A TSLIG3B

Further genes annotated to more specific terms (79):
EHMT1, ASH1L, FBXO11, ATPSCKMT, KMT2D, ICMT, NSD1, KMT5B, DNMT3A, PRMT2, PCMTD2, EZH1, ECE2, PRMT8, G3X834, CARNMT1, EEF2KMT, DOT1L, METTL18, NDUFAF7, KMT2A, SETD6, PRDM6, SETD5, ETFBKMT,
CSKMT, PRMT1, LCMT1, HEMK2, SUV39H2, NSD3, SMYD1, EEF1AKMT3, PRDM2, PRMT7, PCMTD1, ANTKMT, MGMT, FBL, SETDB2, SMYD3, PRMT3, SETMAR, PRDM16, PRMT9, SETD7, KMT5A, PRMT5, SMYD2, SETD4,
METTL23, PRDM8, EHMT2, SETD1B, TP53BP1, CAMKMT, SMYD5, METTL13, SUV39H1, A0AAA9SSU7, PCMT1, NSD2, METTL9, PRMT6, EZH2, DPH5, SETD1A, SETDB1, DCPH1, EEF1AKMT2, METTL21A, KMT2C, SETD2, PRDM9, KMT5C,
EEF1AKMT1, SETD3, KDM6B, KMT2B
